GO term: macrophage activation involved in immune response
Species: Rattus norvegicus
Database: Gene Ontology annotations
Description: A change in morphology and behavior of a macrophage resulting from exposure to a cytokine, chemokine, cellular ligand, or soluble factor, leading to the initiation or perpetuation of an immune response.
Identifier: GO:0002281
Synonyms: macrophage polarization involved in immune response
Parent terms: is a leukocyte activation involved in immune response; is a macrophage activation; part of myeloid cell activation involved in immune response
Child terms with annotated genes: microglial cell activation involved in immune response (5)
Aspect: biological process
Evidence codes: IBA biological aspect of ancestor; IDA direct assay; IEA electronic annotation; ISO sequence orthology; ISS sequence or structural similarity

Genes annotated directly (6):
- Sbno2 (strawberry notch homolog 2): involved in, IBA; IEA; ISO
- Dysf (dysferlin): acts upstream of or within, ISO | involved in, IEA
- Lbp (lipopolysaccharide binding protein): involved in, ISS; IBA; ISO
- Syk (spleen associated tyrosine kinase): involved in, ISS; IBA; ISO
- Ifnb1 (interferon beta 1): involved in, IDA PMID:10496312
- Ifi35 (interferon-induced protein 35): involved in, IEA; ISO

Genes annotated directly: involved in, ISO (8):
- Havcr2 (hepatitis A virus cellular receptor 2)
- Hmgb1 (high mobility group box 1)
- Ifng (interferon gamma)
- Il33 (interleukin 33)
- Nmi (N-myc (and STAT) interactor)
- Plcg2 (phospholipase C, gamma 2)
- Tnf (tumor necrosis factor)
- Tyrobp (transmembrane immune signaling adaptor Tyrobp)

Genes annotated directly: acts upstream of or within, ISO (4):
- Prkce (protein kinase C, epsilon)
- Sucnr1 (succinate receptor 1)
- Ticam1 (TIR domain containing adaptor molecule 1)
- Trex1 (three prime repair exonuclease 1)

Further genes annotated to more specific terms (3):
Cx3cr1 Grn Trem2
